GO term: urea transport
Species: Homo sapiens
Database: Gene Ontology annotations
Description: The directed movement of urea into, out of or within the cell. Urea is the water-soluble compound H2N-CO-NH2.
Identifier: GO:0015840
Parent terms: is a one-carbon compound transport; is a nitrogen compound transport
Child terms with annotated genes: urea transmembrane transport (8)
Aspect: biological process
Evidence codes: IBA biological aspect of ancestor; IDA direct assay; ISS sequence or structural similarity; TAS traceable author statement

Genes annotated directly (4):
- AQP8 (aquaporin 8): involved in, ISS
- SLC14A1 (solute carrier family 14 member 1 (Kidd blood group)): involved in, TAS PMID:7989337
- SLC14A2 (solute carrier family 14 member 2): involved in, TAS PMID:8647271
- UPK3A (uroplakin 3A): involved in, IBA

Shown not to apply (1):
- AQP11 (aquaporin 11): involved in, IDA PMID:16650285

Further genes annotated to more specific terms (5):
AQP7B AQP7 AQP10 AQP3 AQP9
